Organism: Schizosaccharomyces pombe
Source: Gene Ontology annotations
Aspect: molecular function
Evidence codes: ISS sequence or structural similarity

Genes annotated directly (1):
- ams1 (alpha-mannosidase): enables, ISS (part of oligosaccharide catabolic process)

GO term: mannosyl-oligosaccharide 1,6-alpha-mannosidase activity
Catalysis of the hydrolysis of the alpha-(1->6) bonds of alpha-D-mannose residues in mannosyl-oligosaccharide.
Identifier: GO:0052767
Synonyms: 1,6-alpha-mannosyl-oligosaccharide alpha-D-mannohydrolase activity; alpha-1,6-mannosyl-oligosaccharide alpha-D-mannohydrolase activity
Parent terms: is a mannosyl-oligosaccharide mannosidase activity
